Organism: Homo sapiens
Source: Harmonizome dataset DepMap CRISPR Gene Dependency
Set type: cell line
Association: gene-cell line associations by sensitivity of cell line to gene knockdown
Measurement: relative cell proliferation

Genes (227):
IL1RAP, IL1R1, BHLHE41, CAPRIN2, MYD88, KANK1, DNAI7, LLGL1, ITGB3, SEPTIN6, CACFD1, SRC, TRAF6, CEMIP2, PTPRJ, ACVR1B, WWP2, EVA1A, BMAL2, SSPN, ETV6, OR10W1, BLCAP, CD44, BCAR3,
DPF3, KCNT2, ZBTB22, KRTAP22-2, ETFBKMT, PRPF40B, ITPR2, DLGAP4, EYA3, PIK3CD, DCAF4L2, PRDX1, OR2AP1, BCAR1, BNC1, TCP11, OR51F2, IL17RE, ZNF549, BRINP3, WHAMM, DCAF8L2, C22orf15, STRN3, GPATCH3,
SERINC5, UBE3D, EFHC2, DUSP1, PXDNL, SOX5, PPP1R15A, PTPN1, NGB, RAPGEF3, AP3B1, LEO1, DNAH3, OR52N4, SDK2, PSENEN, CACNA1D, DGKB, FLCN, DUSP5, TDG, RARB, VPS26A, APOO, CSNK1G1,
TBC1D8, TENT4B, RNF31, VRTN, EHD3, CPNE9, KIF2B, ACVR2A, SH2D7, ZSWIM4, GSG1L, SPRED1, TMPPE, EPCAM, PHF20L1, ABCB10, ANKRD39, SLCO1C1, CEP128, CIPC, LYRM2, BOC, ZSCAN23, ZNF558, FKBP11,
COL2A1, EFEMP2, MANEAL, SLC39A6, MAP3K7, EDEM3, CRK, UBA7, PSEN1, GRIN1, SHISA6, ZNF587, PRMT6, BRD3, LANCL3, ABCA8, GPR63, CYLC2, RUNX2, ARAP1, ABCB4, ATP4A, PHLPP2, CBLN4, AP3M1,
FOXP3, ACTL10, CGRRF1, KREMEN1, ANKDD1A, TCTA, PNLIP, LAMTOR1, AKAP8L, CD63, LRRC58, LRIG1, FXYD2, OLFM4, IRAG2, TOPORS, OR4C13, EHD1, RANBP3L, CMIP, SMARCC1, SPAG9, ZNF442, GCSAM, ACTR5,
LCLAT1, RAF1, GASK1B, KCNJ14, NWD1, UBE4B, ZYX, BMP10, NPNT, GPR132, OR5F1, HARBI1, ABCD4, SERPIND1, TBC1D26, STK32C, STK11, RAPGEF6, SPATA12, PRMT2IP, H1-8, SUSD6, TJP1, DOCK7, TMEM127,
PRPH, VEZF1, PRSS8, CRTAP, HSD3B2, CALHM1, CADM3, CDK20, KRTCAP3, TRAF2, DOCK4, PIP4K2A, KLHL20, CFAP44, ELAVL1, KPLCE, FNIP1, MYH1, CEL, TP53BP2, CDK13, CYP1B1, FGF1, TST, ERN1,
OR5M3, FOXC1, ITGA5, PLEKHG4, HFM1, SEPTIN9, OR11L1, GPR78, PAPLN, ZACN, CIMIP2C, AKAP4, SETD7, NRXN1, IL1RN, GAL3ST1, PPP2R5E, TEAD2, TMEM100, AGAP9, SMARCC2, IKBKG, ARL15, C1QL3, AVPI1,
TKFC, PLEKHH2

Gene set: RKN
cell line derived from soft_tissue (Cancer Cell Line Encyclopedia)
Link: https://depmap.org/portal/cell_line/ACH-000505
